18277965-TableS1b
Homo sapiens, Harmonizome dataset GeneSigDB Published Gene Signatures

Study: PMID:18277965
Link: http://genesigdb.org/genesigdb/signaturedetail.jsp?signatureId=18277965-TableS1b
Set type: PubMedID
Association: gene-PubMedID associations by PubMedID of publication reporting gene signature
Measurement: association by data aggregation

Genes (433):
ACAA2, ACAD11, ACADM, ACADS, ACAT1, ACKR2, ACOT1, ACOT12, ACOT7, ACOX1, ACSL1, ACSM5, ADGRG6, ADH1B, ADK, ADM, AGL, AGXT, AIF1, AKAP12, AKR1A1, ALDH1A3, ALDH2, ALDH8A1, ALPI,
ALPL, ANK2, ANK3, ANKRD1, ANTXR2, AOC3, APOL1, AQP5, ARL4D, ARMC6, ARRB1, ASS1, ATF5, ATP5PF, ATRNL1, B3GAT1, BCL2A1, BDH2, BGN, BIRC5, BMAL1, C11orf96, C1QA, C1QC, C1R,
C1RL, C1S, C3AR1, C7, C8A, C8B, CALHM6, CASP1, CASP5, CAST, CCL14, CCL3, CCL3L1, CCL4L2, CCR1, CD14, CD163, CD300A, CD4, CD5L, CD68, CDKN1B, CDO1, CELF2, CETP,
CFB, CFP, CHRNB4, CKAP2, CLCN3, CLDN9, CLEC1B, CLEC2B, CLEC3B, CLEC4M, CNDP2, COL4A4, COLEC10, COMMD6, COTL1, COX6A2, CP, CPT2, CRADD, CRHBP, CRYBG1, CSNK1G2, CTSO, CTSS, CXCL1,
CXXC4, CYP2A6, CYP39A1, DCT, DECR2, DIP2C, DLEC1, DLG4, DMAC2, DNAJB9, DNAJC15, DNALI1, DNASE1L3, DPYD, DUSP6, EDAR, EDN1, EDN3, EGR1, EGR2, ELP5, ENTPD1, EPB41L3, ERBB3, ESR1,
F11, F2RL1, FABP7, FAH, FBLN5, FBN2, FBP1, FCER1G, FCGR2B, FCGR3A, FCN2, FGA, FGFR1, FGL2, FHL1, FNDC4, FNIP2, FOS, FPR3, FSTL1, GADD45B, GAS1, GATD3, GBP1, GCH1,
GCHFR, GHR, GINM1, GLRX, GMDS, GMFG, GNE, GNG11, GOT1, GPD1, GPM6A, GPR146, GPR160, GPR88, GRAMD1C, GSTZ1, GUCY1A1, GYS2, H2AZ2, HAAO, HAGH, HAO2, HBA1, HCK, HCLS1,
HERPUD1, HLA-DPB1, HLA-DRB1, HLA-F, HMOX1, HP, HPGD, HPS5, ID2, ID3, IFI16, IFITM1, IGF1, IGFBP3, IGSF9, IKZF1, IL13RA2, IL1RAP, IL32, INPP5E, IP6K3, IRF7, ITGB2, ITIH3, JUNB,
KAT6B, KCND3, KIAA0232, KIAA1671, KIF5C, KLF4, KLKB1, KLRK1, KMO, KRT16, LAP3, LBP, LCP1, LDHA, LEAP2, LIFR, LINC02693, LIPG, LPAR6, LPIN2, LRFN5, LRRK1, LRRK2, LRTOMT, LTBP4,
LURAP1L, LY86, LYVE1, MAFB, MALL, MAN1A1, MAN1C1, MB, MDM2, MED6, MFSD2A, MNDA, MPEG1, MRC1, MS4A4A, MS4A6A, MS4A6E, MS4A7, MST1, MT1B, MT1E, MT1F, MT1G, MT1M, MT1X,
MT2A, MTHFS, MXI1, MXRA5, MYO10, MYO5B, NAAA, NAMPT, NAT2, NCF4, NDST1, NDUFV2, NEBL, NFKB1, NHLRC3, NKX2-8, NME3, NNMT, NR3C1, NT5DC1, ODF2, OGDHL, OSBPL1A, P4HA1, PAM,
PASK, PCDH9, PCNT, PDE4D, PDGFB, PDK4, PDLIM5, PEMT, PEX3, PF4, PHACTR2, PHYKPL, PILRB, PLA2G4A, PLAAT3, PLAAT4, PLAC8, PLCB4, PLCXD3, PLEK, PLGLB2, PLIN3, PLPP3, PLTP, PPID,
PPP1R18, PPP2R1B, PRMT9, PRNP, PROS1, PRSS1, PRSS23, PSMB8, PTPN3, PTS, RAB27A, RAB27B, RAB6A, RAI2, RAP1A, RCAN1, RCAN2, RCBTB2, RDH16, RET, RGPD1, RGS16, RGS7, RHOB, RIOK3,
RNASE6, RND3, RPL21, RPL5, RPRD1B, SAA1, SAA4, SAMSN1, SAR1B, SARS1, SCN9A, SCP2, SDC1, SDC3, SERPINA3, SERPINB7, SERPING1, SESN1, SHFL, SHMT1, SHMT2, SIN3B, SLAIN1, SLC1A1, SLC22A10,
SLC22A9, SLC25A18, SLC28A1, SLC35C1, SLC38A4, SLC41A2, SLC4A3, SLC7A2, SLCO1A2, SLPI, SMIM10L2A, SMPD1, SMPDL3A, SOCS1, SOCS2, SOCS3, SOD2, SPART, SPRR1B, SPRYD4, SRD5A1, SREBF1, STOM, SUCLG2, SV2B,
SVEP1, SYN1, SYT17, TAT, TBXAS1, TDO2, TEK, TFAP2A, TFF3, TFPI2, TFR2, TGFBR3, THBS2, TIE1, TLR3, TLR8, TMEM131L, TMEM220, TMEM39A, TMEM50B, TMSB4X, TNFRSF1B, TPD52L1, TPR, TPST1,
TRAK2, TRIM10, TRIM22, TRIM46, TRMT11, TSPAN9, TTPAL, TTR, TUBE1, TXNDC9, TXNIP, UACA, UBE2L6, UCP2, UGP2, UPP2, UQCRB, VAMP8, VAT1L, VIPR1, VKORC1, VNN1, VNN2, VSIG4, WIZ,
WLS, XDH, XIST, ZEB2, ZFP36, ZG16, ZNF24, ZNF337
